Organism: Homo sapiens
Source: Harmonizome dataset GeneRIF Biological Term Annotations
Set type: biological term
Association: gene-biological term associations from literature-supported statements describing functions of genes
Measurement: association by literature curation

Genes (48):
COL4A1, SLCO1B1, ABCG2, SLC25A1, DNAJB6, CKBE, PPARG, TNNI3, GRIN2B, DMD, ANO5, MYH13, PSEN1, GATM, CKMT1B, TNF, ACE, IL6, MYOM1, AMPD1, TNNT1, SLC12A6, SLC6A8, SGK1, CKB,
MECP2, SLC25A4, SLC16A12, ABCB1, SLC30A8, WFIKKN2, CKMT2, INHBA, CKMT1A, MSTN, MYOM2, MYBPC1, GAMT, LEP, CKM, TRAPPC11, TNNT2, LDHB, ASB9, APOE, MTHFR, BAAT, APP

Gene list: creatine
